# argininosuccinate lyase activity

Organism: Macaca mulatta
Source: Gene Ontology annotations
Aspect: molecular function
Evidence codes: IBA biological aspect of ancestor; IEA electronic annotation

Catalysis of the reaction: N-(L-arginino)succinate = fumarate + L-arginine.

Genes annotated directly (1):
- ASL (argininosuccinate lyase): enables, IEA; IBA

Identifier: GO:0004056
Parent terms: is a amidine-lyase activity
